GO term: sperm capacitation
Species: Xenopus laevis
Database: Gene Ontology annotations
Description: A process required for sperm to reach fertilization competence. Sperm undergo an incompletely understood series of morphological and molecular maturational processes, termed capacitation, involving, among other processes, protein tyrosine phosphorylation and increased intracellular calcium.
Identifier: GO:0048240
Parent terms: is a developmental process involved in reproduction; is a cellular process involved in reproduction in multicellular organism; is a cell maturation; part of spermatid development
Aspect: biological process
Evidence codes: ISS sequence or structural similarity

Genes annotated directly (1):
- cftr.L (cystic fibrosis transmembrane conductance regulator L homeolog): acts upstream of or within, ISS
